Organism: Homo sapiens
Source: miEAA, miRTarBase mature

microRNAs (2):
- hsa-miR-342-3p
- hsa-miR-186-5p

microRNA set: FIBP
